Ppara
Mus musculus, miEAA, TransmiR Transcription factors precursor

microRNAs (32):
mmu-mir-1960, mmu-mir-6978, mmu-mir-1903, mmu-mir-6392, mmu-mir-211, mmu-mir-7015, mmu-mir-208b, mmu-mir-200c, mmu-mir-6972, mmu-mir-6996, mmu-mir-7676-2, mmu-mir-6371, mmu-mir-1948, mmu-mir-101c, mmu-mir-6995, mmu-mir-6353, mmu-mir-5124a, mmu-mir-3073b, mmu-mir-6415, mmu-mir-1894, mmu-mir-193b, mmu-mir-7004, mmu-mir-7687, mmu-mir-6236, mmu-mir-7051,
mmu-mir-3073a, mmu-mir-7650, mmu-mir-499, mmu-mir-141, mmu-mir-6946, mmu-mir-5100, mmu-mir-687
